Gene list: PRPF4B IDG kinase ARCHS4 coexpression
Species: Homo sapiens
Database: Enrichr library ARCHS4 IDG Coexp
Set type: genes whose expression correlates most with the named gene across public RNA-seq samples
Resource: http://amp.pharm.mssm.edu/archs4

Genes (299):
ZNF326, KMT2A, RESF1, PPP4R2, U2SURP, ACIN1, SON, RPS20, PURB, STRBP, SUGP2, IPO7, SIRT1, CREBBP, RP11-216N21.2, PSIP1, DYRK1A, AHSA2P, ZDHHC4P1, DDX21, ATM, ITGA4, OTUD4, AF277315.13, LSM3P3,
BPTF, CHD2, RNF138, DDX17, MYSM1, ZFC3H1, SLK, ZNF655, PDS5A, CCDC14, STRN, RBM26, KHDC4, ICE1, ANP32A, NUP205, PPP4R3A, NUFIP2, BRD10, RP11-213G2.3, MAP3K1, HNRNPD, SLC38A1, NSD2, SPEN,
DICER1, AC007365.4, SMC1A, CTCF, AHCTF1, FUBP1, GOLGA8B, SCAF11, HNRNPA3, DDX3X, SETX, CCDC88C, ZC3H11A, POU1F1, RPL11, CHD1, TOPBP1, FAM133B, SMARCC1, ADM5, PRKDC, EP300, CDK13, CCNT2, KIF11,
NUP50, ANKHD1, EIF3A, SFPQ, EEF1A1P41, DDX39B, ZNF778, HNRNPU, RNF169, SRPK1, DDX52, RP11-302F12.1, GPR135, RPL37P6, HEATR1, RBBP6, SRRM1, KPNB1, RPSAP66, HNRNPL, SUPT16H, RP11-488L18.4, DYNC2I1, ZKSCAN8, SMC4,
ZNF207, RP11-7F18.1, KHDRBS1, FUS, RPS7, TRA2B, CNOT1, FCRLA, CCAR1, TASOR2, RP11-383G10.3, PABPC1, SRSF10, TPR, SREK1, WDR26, OGT, RBM39, QSER1, ANKRD11, USP34, LMNB1, HTR6, RPL17P25, PDE7A,
TCERG1, PPP1CC, RPS17, SRSF1, BRD1, UBP1, ZC3H13, RP11-437B10.1, PHIP, RP11-6B6.3, DHFR, CDK5RAP2, GOLGA8A, RPS15A, DDX46, PHF10, RPS15AP38, PHF3, IGF2BP2, AC139085.2, RP11-377K22.2, BAZ1B, USP7, DIDO1, SYNE2,
TMPO, BRPF1, RPL13AP2, RP11-274B21.1, PSME4, TARDBP, RP11-366M4.17, JMJD1C, UGGT1, HNRNPA2B1, MKI67, NUP153, HUWE1, RP11-83A24.1, CDK12, BAZ1A, ELOCP19, UBR5, ASXL2, SYNCRIP, HMGB1P9, NAP1L1, TGS1, KB-1090H4.2, TNPO1,
PIKFYVE, USP24, BRWD3, NSD1, PHF6, SP3, RANBP2, HNRNPA1, LENG9, RP11-686D22.10, WAC, KIF20B, ZBTB40, RIF1, CASP8AP2, ARID1A, USP48, DENND11, PRPF38B, DDX42, KIF14, SF3B1, RBM33, PAXBP1, DOCK11,
CSAD, ATP11B, BCLAF1, SECISBP2, SMC2, USP1, LRRIQ1, RACK1, EXO1, RPL13P, KDM7A, SRRM2, SETD5, NLRP1, GOLGA2P7, ROCK1, TOP1, ZRANB2, EZH2, DHX15, PRRC2C, CNTRL, BAZ2A, SUZ12, PABPN1,
CHML, TNKS2, CREBZF, STX16, BTAF1, CBX3, SLTM, MED13L, ATP8B4, LUC7L2, XPO1, CHD4, BOD1L1, HMGB1P45, NDC80, ROCK2, NR2C2, SRSF11, TOP2B, SERBP1, TPP2, PNRC2P1, SNRNP48, CLSPN, SMCHD1,
COX17P1, KAT6A, HNRNPR, SSRP1, HNRNPDL, FNBP4, HMMR, CHD8, TTF2, RPL17, PNISR, DHX9, RP11-415I12.1, NUCKS1, PNN, RBM25, SETD2, KRT18P13, ATAD5, SMG1, ILF3, TRAPPC10, RPL22, RNF8, HLA-DOB,
PCF11, TAF4B, SF1, SUDS3, WAPL, GPATCH8, ANAPC1, NKTR, NIPBL, SMC5, NSUN5P1, MYCBP2, STK39, BDP1, PAWR, UBA2, RPS23, TRAF5, IREB2, ARFGEF1, DEK, RPRML, EPC2, MDC1
